# ZNF223 (zinc finger protein 223)

Organism: Homo sapiens
Source: ChEA3 tissue library, lymphatic
Content: genes co-expressed with the factor in samples of this tissue

Co-expressed genes (300):
INTS9, NHEJ1, MISO1, ALKBH3, TYROBP, UGT1A7, PSME1, MBIP, ACTR3BP6, PRMT2, QNG1, ACTG1P14, SMYD3, MAT2B, CIDECP1, TOR1AIP1, VPS45, UBE2F, OTUD5, HDAC8, RP1-95L4.3, CRACDL, SELENOS, TRIM21, DALRD3,
ZNF622, ZNF222, ELOVL1, AHI1, RP11-762I7.5, BST2, PDRG1, RP1-130H16.18, PRELID2, RP3-355L5.3, ATG4A, SPIN2A, ZC3H11B, MUL1, MON1A, HMGB1P19, VAMP8, YWHAB, SNAP29, RP11-72M10.8, ARHGAP9, NRBP1, RPS6P12, ZNF764, EIF1,
KB-1396H2.2, TRMT61B, SLC4A1AP, PYROXD2, MTND5P2, PRIMPOL, SUPT20H, PIP4K2C, PAXBP1P1, STK26, ZNF35, RBP3, RP1-305B16.3, YJU2, TRAF3IP2, RP11-217O12.1, NAALADL1, CLUHP11, GRPR, BCCIP, RP11-508N12.3, OR5M5P, NDUFS5P5, SCAMP3, RIOX2,
IPCEF1, RP11-361A23.1, SCFD2, CTC-425K20.1, SLC61A1, CALCOCO2, ABHD4, GS1-54N10.1, HSPA4, CTB-1144G6.5, GUSBP10, RP3-497J21.1, TTLL5, RP11-468E2.4, TMCO6, RP11-163O19.11, PSME3, RHOA, KLRF2, AC114812.5, TRBVB, ATP5MF-PTCD1, OPTN, RP11-690C23.5, DUX4L16,
RP11-556O9.4, SLC25A12, XCL1, RPS26P21, TLDC2, LIF, AC007560.1, ARHGAP15, ZFP36L1, OR4A11P, RARG, RP1-72A23.1, COL23A1, RNF25, TSPYL4, RPL7AP4, GPATCH11P1, OR2Y1, ACTG1P23, PPM1N, AC016691.2, IFITM2, CEP83, RP11-204C16.4, WASHC3,
PLD6, GREM1, DOLPP1, TRNAU1AP, RP11-599B13.6, ING4, RTF2, OR5BC1P, USP39, HSPE1P4, CH507-254M2.4, TDRKH, TMEM59, HCFC2, MRPS22, BMP8B, ATOX1, ZNF569, RP11-1E11.1, MAPKAPK3, THYN1, NSMCE2, CTD-2184D3.1, RPL7P34, ARPC4-TTLL3,
ALG1L10P, PMF1-BGLAP, SLC35A1, LRRC23, APOBEC3H, PGAM1P10, OR7M1P, CD200R1, ZNF597, ENPP1, CTB-88F18.2, RP11-205M3.1, RNF212B, RUNDC3B, RP11-730G20.2, TMBIM6, RP11-74E24.2, C1orf50, NSL1, BTBD9, SAP130, MTND2P17, ATP5MGP4, ZFP37, CAT,
PEX3, RP11-578F21.6, ZNF212, RP5-874C20.8, ZNF965P, CUTC, CD47, AC114812.10, AC069213.4, UBE3B, RP11-27M5.1, RP11-524L6.2, TYW1, TRGC1, MPHOSPH6, INMT-MINDY4, DERL2, KRT18P52, KRT8P22, EXOC2, PBDC1, TBC1D31, ALG8, RP11-497J7.2, RGS16,
AMPD1, SNX19P3, SRRM1P3, TMEM39B, RPL7AP26, OR2W3, S100A6, AQP11, C1DP4, TRDC, SPMIP6, TXK, RP11-345K9.3, RP5-1120P11.4, IL23R, IFITM1, DYM, HNRNPA1P37, CNGB1, P2RX4, TH, LRTM1, RP4-725G10.3, LXN, ATF1P1,
CCKBR, DERL1, AC096949.1, RP11-146E13.5, SPMIP11, PDE6G, BECN1, MRPS10, SORCS1, SCYL3, MTND6P18, EPO, DEFB124, TPM3P1, ZNF143, TTLL10, DENND5A, CHURC1-FNTB, LIX1L, TNFSF11, TEX264, ADAD1P2, RP11-449H3.3, KLHL28, ATP5F1EP2,
RP11-793H13.10, XCL2, AC092570.4, RP11-20I23.3, NCALD, PHB1P4, NOP10, FBXO8, PABPN1L, RASGEF1C, OCEL1, LYPD4, FLT3LG, RP11-339A11.1, FAM120B, FRMPD4, FHIT, LST1, STAP1, ARMC7, ACOXL, AUP1, IL4I1, ZNF461, KRT8P15,
MAP1LC3C, SCN1B, RP11-193H5.8, PRRG3, FOSL1P1, MYL2, ZNF833P, SPAG4, RP11-175B9.2, IGHV5-51, CATSPER1, ASIP, ZNF302, GLYATL2, TIMM10B, RPS16, BMS1P16, RP11-359I18.1, ACTR3BP4, CTD-2369P2.10, TIAM1, CREB3, RPS27P25, TBC1D7, NAE1
